Organism: Homo sapiens
Source: Enrichr library Rummagene signatures
Set type: gene sets mined from supplementary tables of open-access papers
Resource: https://rummagene.com/

Labelled up (74):
RNPEPL1, YWHAE, LRPPRC, ALCAM, PCYT1B, PPM1B, HSPA1L, MCF2L, RNASE11, P4HB, KRT1, HORMAD1, IFT74, RGN, HSPB1, SERPINB5, PPFIBP1, PSMB1, KRT83, ANXA8, DPYSL4, GSTP1, ALDH2, PRDX2, RAB3A,
GNA14, NDE1, ADSL, KRT17, RAB37, IGBP1C, RAB27B, LYN, KRT13, YWHAQ, RRAS2, PSMC2, SACM1L, BCAR3, BID, PHB1, KRT6A, CSK, ACTB, HSPA5, HSPA9, CDKN2A, ANXA5, PMM2, PDE4D,
ACTRT1, POLR3E, PIH1D1, KRT6B, EEF1G, KRT6C, IGBP1, PSME1, SRSF9, PTER, KRT5, HIBADH, TBCC, KRT15, ANXA8L1, TPRG1, CAPZB, KRT18, ACTN4, FSTL1, PRPSAP2, PSMC4, EIF2B3, HSPD1

Set: PMC3305585-1477-5956-10-11-S2.XLS-Up-Down regulated-TOTAL GENES
Study: PMC3305585
